Set: PMC6962646-mmc2.xlsx-StemCell Genesets 2018-ZNF43 ZNF43
Species: Homo sapiens
Database: Enrichr library Rummagene transcription factors
Study: PMC6962646
Set type: gene sets mined from supplementary tables of open-access papers
Resource: https://rummagene.com/

Genes (125):
- KIR2DS1 (killer cell immunoglobulin like receptor, two Ig domains and short cytoplasmic tail 1)
- KIR2DL5A (killer cell immunoglobulin like receptor, two Ig domains and long cytoplasmic tail 5A)
- GNG12 (G protein subunit gamma 12)
- KIR3DL1 (killer cell immunoglobulin like receptor, three Ig domains and long cytoplasmic tail 1)
- ACOX3 (acyl-CoA oxidase 3, pristanoyl)
- RDM1 (RAD52 motif containing 1)
- GATA3 (GATA binding protein 3)
- INTS11 (integrator complex subunit 11)
- KIR2DL4 (killer cell immunoglobulin like receptor, two Ig domains and long cytoplasmic tail 4)
- P2RY10 (P2Y receptor family member 10)
- ANXA1 (annexin A1)
- PRKCQ (protein kinase C theta)
- HLA-DQB2 (major histocompatibility complex, class II, DQ beta 2)
- CASD1 (CAS1 domain sialic acid O acetyltransferase 1)
- C2CD2 (C2 calcium dependent domain containing 2)
- CCL23 (C-C motif chemokine ligand 23)
- DSG2 (desmoglein 2)
- SCHIP1 (schwannomin interacting protein 1)
- LGALSL (galectin like)
- CD33 (CD33 molecule)
- KIR3DS1 (killer cell immunoglobulin like receptor, three Ig domains and short cytoplasmic tail 1)
- GPM6B (glycoprotein M6B)
- VTI1A (vesicle transport through interaction with t-SNAREs 1A)
- IL10RA (interleukin 10 receptor subunit alpha)
- HLA-DQB1 (major histocompatibility complex, class II, DQ beta 1)
- KIR3DL3 (killer cell immunoglobulin like receptor, three Ig domains and long cytoplasmic tail 3)
- XK (X-linked Kx blood group antigen, Kell and VPS13A binding protein)
- CLDN6 (claudin 6)
- MEF2A (myocyte enhancer factor 2A)
- HSPA14 (heat shock protein family A (Hsp70) member 14)
- CD40 (CD40 molecule)
- PPP1R16B (protein phosphatase 1 regulatory subunit 16B)
- ST6GAL1 (ST6 beta-galactoside alpha-2,6-sialyltransferase 1)
- KIR2DL1 (killer cell immunoglobulin like receptor, two Ig domains and long cytoplasmic tail 1)
- PTMS (parathymosin)
- RNASE6 (ribonuclease A family member 6)
- YIPF6 (Yip1 domain family member 6)
- TLR4 (toll like receptor 4)
- CD79A (CD79a molecule)
- OLR1 (oxidized low density lipoprotein receptor 1)
- SLC4A1 (solute carrier family 4 member 1 (Diego blood group))
- SEC14L2 (SEC14 like lipid binding 2)
- KIR3DP1 (killer cell immunoglobulin like receptor, three Ig domains pseudogene 1)
- KCNK5 (potassium two pore domain channel subfamily K member 5)
- DAAM1 (dishevelled associated activator of morphogenesis 1)
- LALBA (lactalbumin alpha)
- DNAJB9 (DnaJ heat shock protein family (Hsp40) member B9)
- HOXA10 (homeobox A10)
- DDX39A (DExD-box helicase 39A)
- LIMS1 (LIM zinc finger domain containing 1)
- GPR83 (G protein-coupled receptor 83)
- HLF (HLF transcription factor, PAR bZIP family member)
- CHD7 (chromodomain helicase DNA binding protein 7)
- CPXM1 (carboxypeptidase X, M14 family member 1)
- KIR2DL2 (killer cell immunoglobulin like receptor, two Ig domains and long cytoplasmic tail 2)
- GRHL2 (grainyhead like transcription factor 2)
- LRG1 (leucine rich alpha-2-glycoprotein 1)
- DPYSL2 (dihydropyrimidinase like 2)
- PGAP1 (post-GPI attachment to proteins inositol deacylase 1)
- GFRA1 (GDNF family receptor alpha 1)
- CES4A (carboxylesterase 4A)
- BCAS1 (brain enriched myelin associated protein 1)
- PROM1 (prominin 1)
- DALRD3 (DALR anticodon binding domain containing 3)
- KIR3DL2 (killer cell immunoglobulin like receptor, three Ig domains and long cytoplasmic tail 2)
- BEX2 (brain expressed X-linked 2)
- GSPT1 (G1 to S phase transition 1)
- SH2D5 (SH2 domain containing 5)
- PXMP2 (peroxisomal membrane protein 2)
- ATP5F1C (ATP synthase F1 subunit gamma)
- SGPP2 (sphingosine-1-phosphate phosphatase 2)
- ST3GAL5 (ST3 beta-galactoside alpha-2,3-sialyltransferase 5)
- HAUS8 (HAUS augmin like complex subunit 8)
- KIR2DL3 (killer cell immunoglobulin like receptor, two Ig domains and long cytoplasmic tail 3)
- KRT18 (keratin 18)
- CD52 (CD52 molecule)
- CNTFR (ciliary neurotrophic factor receptor)
- ESAM (endothelial cell adhesion molecule)
- RASSF4 (Ras association domain family member 4)
- NPAS2 (neuronal PAS domain protein 2)
- TTC7A (tetratricopeptide repeat domain 7A)
- TENT5C (terminal nucleotidyltransferase 5C)
- PFKFB1 (6-phosphofructo-2-kinase/fructose-2,6-biphosphatase 1)
- KIR2DS5 (killer cell immunoglobulin like receptor, two Ig domains and short cytoplasmic tail 5)
- KIF20B (kinesin family member 20B)
- TOPBP1 (DNA topoisomerase II binding protein 1)
- ITGA9 (integrin subunit alpha 9)
- SNCA (synuclein alpha)
- MPZ (myelin protein zero)
- CXCR5 (C-X-C motif chemokine receptor 5)
- RAPH1 (Ras association (RalGDS/AF-6) and pleckstrin homology domains 1)
- FGL2 (fibrinogen like 2)
- AVPR1A (arginine vasopressin receptor 1A)
- PCMTD1 (protein-L-isoaspartate (D-aspartate) O-methyltransferase domain containing 1)
- KIF16B (kinesin family member 16B)
- MKNK2 (MAPK interacting serine/threonine kinase 2)
- ARFGEF1 (ARF guanine nucleotide exchange factor 1)
- KIR2DL5B (killer cell immunoglobulin like receptor, two Ig domains and long cytoplasmic tail 5B)
- KIR2DS3 (killer cell immunoglobulin like receptor, two Ig domains and short cytoplasmic tail 3)
- KIR2DS4 (killer cell immunoglobulin like receptor, two Ig domains and short cytoplasmic tail 4 (gene/pseudogene))
- HYOU1 (hypoxia up-regulated 1)
- MSH2 (mutS homolog 2)
- KIR2DS2 (killer cell immunoglobulin like receptor, two Ig domains and short cytoplasmic tail 2)
- KIR2DP1 (killer cell immunoglobulin like receptor, two Ig domains pseudogene 1)
- SOX4 (SRY-box transcription factor 4)
- STRIP2 (striatin interacting protein 2)
- KEL (Kell metallo-endopeptidase (Kell blood group))
- BEND2 (BEN domain containing 2)
- TULP1 (TUB like protein 1)
- CFL2 (cofilin 2)
- DIPK2A (divergent protein kinase domain 2A)
- CCL15 (C-C motif chemokine ligand 15)
- MAPK11 (mitogen-activated protein kinase 11)
- BEX1 (brain expressed X-linked 1)
- GAS2L3 (growth arrest specific 2 like 3)
- CLIC6 (CLIC family member 6)
- ATN1 (atrophin 1)
- CRISPLD2 (cysteine rich secretory protein LCCL domain containing 2)
- ATP6V0A4 (ATPase H+ transporting V0 subunit a4)
- GNAI1 (G protein subunit alpha i1)
- SIGLEC6 (sialic acid binding Ig like lectin 6)
- ADAM23 (ADAM metallopeptidase domain 23)
- PAK1 (p21 (RAC1) activated kinase 1)
- KCNH2 (potassium voltage-gated channel subfamily H member 2)
- CCR2 (C-C motif chemokine receptor 2)
